Organism: Homo sapiens
Source: ChEA3 tissue library, colon
Content: genes co-expressed with the factor in samples of this tissue

Co-expressed genes (300):
ZNF281, USPL1, TRIB1, SERTAD2, SCGB3A2, PMAIP1, BBS10, RP11-253M7.3, MAGEA2B, UBE2FP3, RPS20P31, DDX47, COX6B1P5, PDP1, MYC, FOSL1, RP11-87N3.6, DUSP5, CCNT1, YOD1, ADNP2, AC087350.1, RP11-602M11.4, HASPIN, RP11-627K11.3,
TWNK, AC037482.2, CTA-276O3.4, AC091180.1, FBXO5, ZNF597, TPRKBP2, CBLL1, ANKRD33B, RNF169, PHF5A, USP36, CHORDC1, CYB5D1, DPRXP1, RRS1, CYCSP10, ZXDB, TAF2, FOXD1, ZNF484, RP11-214K3.5, SLC27A6, KLF10, TYW2,
AC002400.1, RP11-224O19.4, AF224669.3, CTC-571O20.1, TSC22D2, RP3-522J7.5, RP11-248C1.4, TBCAP3, ERI1, AC018867.1, RP11-397P13.7, KRTAP2-3, SIX4, ZNF574, ATP6V0E1P1, PRPS1P2, CH17-38B12.4, RP11-536L3.4, EIF1AD, SAPCD2P3, NFYA, ZIC5, ZBTB6, NIFKP9, KPNA1,
GTF3C4, RLF, MIPEPP1, TCEA1P4, RP11-144H23.2, PHLDA1, PEX12, RP11-691F15.1, PHF5AP1, RP4-756H11.4, MTND5P15, WEE1, SLC35F3, NUP153, RP13-1056D16.2, KRTAP2-5P, M1AP, BDNF, NKRF, AC012314.19, NOLC1, SMARCA5, RP11-5P18.1, RPS6KB1, RP11-667M19.4,
DUSP4, SPTY2D1, SUPT4H1P1, DCAF1, LRRK1, SNRPFP4, ABHD17AP3, RP11-1H8.4, ZNF142, POLR3G, MAGEA2, IKZF5, PSMD10P1, SART3, MED26, RP11-475I24.7, TCF3P1, RP11-416A17.1, SNRPCP19, RP11-1H8.1, RRP15, RP13-672B3.5, TRIM32, RIPK2, ZNF8-ERVK3-1,
HEATR1, RP11-95I19.1, RNMT, E2F3, SEMA7A, EIF4EBP1P1, RP3-425C14.6, BRPF1, RP13-26D14.2, CTD-2083E4.5, RP11-365D23.2, GFY, CTD-2010I16.1, AC133644.3, TIPARP, RP13-638C3.6, RNF182, AKR7A2P1, SPRY4, EID3, GABRQ, WNT16, EIF5AP3, IRS1, AC068491.3,
SETD7, RP11-471L13.3, PRPF40A, RP11-479I16.2, ZNF518B, HBE1, DNAJC19P6, RP11-115C21.4, BYSL, RP11-328C8.2, GABRP, TRMT10C, RP11-231P20.5, PSMD12, MAGEB2, UTP23, ZNF324, PNPLA5, MARK2P17, JMJD6, DUTP2, RP11-692M12.5, ZBED6, HNRNPA3P9, NDUFB1P1,
FRS2, RP11-397G5.2, SLC39A10, TSPYL4, PPRC1, RHOQP1, ATG12P2, RFX7, RNF225, PRPS1, IPO11, CHAMP1, XRCC4, RRP12, RP1-168P16.3, NUP58, OTUD4, C6orf120, BARHL1, EID2, CEP120, RP1-134O19.3, MTFR1, NR2F2, QSER1,
RP11-107K17.2, PHF13, RP11-60E8.4, SEC61A2, SOCS5, TSSK5P, PDCD11, ZNF699, RP11-384L8.2, XRCC6, MSL2, CLP1, PPP1R15B, RP11-21I4.3, CILP2, DCAF13, FJX1, AASDHPPT, MED28P1, GRPEL1, NUP188, KTI12, RP11-345I18.1, MTF2, GPN3,
RBM15, RPL23AP50, TICRR, DHX15, MYEOV, YRDC, NAF1, RPS6KC1, NOM1, RP11-473O4.1, HSP90AB1, SH2D5, HUWE1, CACUL1, VEZF1, MTHFD1L, ABL2, PTPN11, AKAP12, AC124914.3, FAM133B, GPR3, RIOK1, RP11-243J16.8, KLHL18,
RP11-235E17.5, DUSP8P5, NUFIP1, DYRK3, CHD5, LAPTM4B, GCNT7, TMEM201, IER3, KNOP1P2, RPRD1A, TAF4B, TMEM185B, CCNJ, RP11-90P5.1, HNRNPC, RP5-967N21.7, RP11-1072C15.1, MLF1, RP11-753G20.2, AMOTL2, MB21D2, BRIX1, MFSD1P1, GTSF1,
C13orf42, EREG, RPS3P2, SYTL3, ELFN2, GJB3, NUFIP2, ARL14EPL, RP11-201O14.1, GRPEL2, KCNT1, FBXW4P1, SRR, EIF4A1, CCDC59, CAV2, RP11-631M21.7, HBS1L, GCSH, EBAG9P1, ZIC2, ARHGAP19, ZNF473, RFC5, NUDCD1

Transcription factor: ZBTB21 (zinc finger and BTB domain containing 21)
